# maintenance of presynaptic active zone structure

Organism: Macaca mulatta
Source: Gene Ontology annotations
Aspect: biological process
Evidence codes: IBA biological aspect of ancestor; IEA electronic annotation

A process which maintains the organization and the arrangement of proteins at the active zone to ensure the fusion and docking of vesicles and the release of neurotransmitters.

Genes annotated directly (2):
- ERC1 (ELKS/RAB6-interacting/CAST family member 1): involved in, IBA
- ERC2 (ELKS/RAB6-interacting/CAST family member 2): involved in, IBA

Genes annotated directly: involved in, IEA (5):
- BSN (bassoon presynaptic cytomatrix protein)
- PCLO (piccolo presynaptic cytomatrix protein)
- RIMS1 (regulating synaptic membrane exocytosis 1)
- RIMS2 (regulating synaptic membrane exocytosis 2)
- RIMS3 (regulating synaptic membrane exocytosis 3)

Identifier: GO:0048790
Synonyms: maintenance of pre-synaptic active zone structure
Parent terms: is a maintenance of synapse structure; is a presynaptic active zone organization
